# miRNA binding (GO:0035198)

Organism: Arabidopsis thaliana
Source: miEAA, GO Annotations indirect mature

microRNAs (3):
- ath-miR160a-5p
- ath-miR160b
- ath-miR160c-5p
